Organism: Homo sapiens
Source: Harmonizome dataset KEGG Pathways
Set type: pathway
Association: protein-pathway associations from curated pathways
Measurement: association by literature curation

Genes (16):
BUD23, CARM1, CHPT1, HEMK1, LCMT1, LCMT2, METTL2B, METTL6, PCYT1A, PCYT1B, PRMT2, PRMT3, PRMT5, PRMT6, PRMT7, PRMT8

Gene list: aminophosphonate metabolism
The chemical reactions and pathways involving aminophosphonates, phosphonic acid derivatives that contain an amino group. (Gene Ontology, GO_0033051)
